positive regulation of macrophage tolerance induction
Macaca mulatta, Gene Ontology annotations

Any process that increases the frequency, rate, or extent of B cell tolerance induction.

Identifier: GO:0010933
Parent terms: is a positive regulation of tolerance induction; is a regulation of macrophage tolerance induction
Regulates: positively regulates macrophage tolerance induction
Aspect: biological process
Evidence codes: IEA electronic annotation

Genes annotated directly (1):
- IRAK3 (interleukin 1 receptor associated kinase 3): involved in, IEA
